GO term: L-arginine transmembrane transporter activity
Species: Candidozyma auris
Database: Gene Ontology annotations
Description: Enables the transfer of L-arginine from one side of a membrane to the other.
Identifier: GO:0061459
Synonyms: arginine transmembrane transporter activity; L-arginine transporter activity
Parent terms: is a basic amino acid transmembrane transporter activity; is a L-amino acid transmembrane transporter activity
Aspect: molecular function
Evidence codes: IEA electronic annotation

Genes annotated directly (3):
- B9J08_001241: enables, IEA
- B9J08_001929: enables, IEA
- B9J08_005564: enables, IEA
